# pseudohyphal growth

Organism: Candida parapsilosis CDC317
Source: Gene Ontology annotations
Aspect: biological process
Evidence codes: IMP mutant phenotype

The process in which cells grow as a chain of physically attached, elongated cells in response to an environmental stimulus or stimuli.

Genes annotated directly (1):
- OLE1 (stearoyl-CoA 9-desaturase): acts upstream of or within, IMP PMID:20974817

Identifier: GO:0007124
Parent terms: is a cell growth; is a growth of unicellular organism as a thread of attached cells
